GO Molecular Function Annotations 2025
Organism: Homo sapiens
Source: Harmonizome
curated annotations of genes with molecular functions

mevalonate kinase activity: MVK
  Catalysis of the reaction: (R)-mevalonate + ATP = (R)-5-phosphomevalonate + ADP + 2 H(+). (Gene Ontology, GO_0004496)
tRNA pseudouridine(38/39) synthase activity: PUS3
glucuronyl-galactosyl-proteoglycan 4-alpha-N-acetylglucosaminyltransferase activity: EXTL2, EXTL3
  Catalysis of the reaction: UDP-N-acetyl-D-glucosamine + beta-D-glucuronosyl-(1->3)-beta-D-galactosyl-(1->3)-beta-D-galactosyl-(1->4)-beta-D-xylosyl-proteoglycan = UDP + alpha-N-acetyl-D-glucosaminyl-(1->4)-beta-D-glucuronosyl-(1->3)-beta-D-galactosyl-(1->3)-beta-D-galactosyl-(1->4)-beta-D-xylosyl-proteoglycan. (Gene Ontology, GO_0001888)
palmitoyl-CoA 9-desaturase activity: SCD
phosphorylase kinase regulator activity: ELP3, ELP4, PRKAG2
  Modulation of the activity of the enzyme phosphorylase kinase. (Gene Ontology, GO_0008607)
diphosphoinositol pentakisphosphate kinase activity: IP6K1, IP6K2, IP6K3, PPIP5K1, PPIP5K2
L-xylulose reductase (NADPH) activity: DCXR
4-nitrophenol 2-monooxygenase activity: CYP2E1
monoatomic anion:monoatomic cation symporter activity: SLC12A2, SLC12A9, SLC39A14, SLC5A5
CP2 mannose-ethanolamine phosphotransferase activity: PIGG
  Catalysis of the reaction: ethanolamine phosphate + Man-alpha-(1,2)-Man-alpha-(1,2)-Man-alpha-(1,6)-R = Man-alpha-(1,2)-Man-alpha-6-P-EtN-(1,2)-Man-alpha-(1,6)-R; R is Man-alpha(1,4)-GlcNH2-inositol-PO4-lipid. This reaction is the transfer of ethanolamine phosphate to C6 of second mannose in the GPI lipid precursor CP2. (Gene Ontology, GO_0051267)
ribose phosphate diphosphokinase activity: PRPS1L1, PRPS2
  Catalysis of the reaction: D-ribose 5-phosphate + ATP = 5-phospho-alpha-D-ribose 1-diphosphate + AMP + 2 H(+). (Gene Ontology, GO_0004749)
alkylglycerophosphoethanolamine phosphodiesterase activity: ENPP2
  Catalysis of the reaction: H2O + 1-alkyl-sn-glycero-3-phosphoethanolamine = ethanolamine + 1-alkyl-sn-glycerol 3-phosphate. (Gene Ontology, GO_0047391)
synaptic receptor adaptor activity: SHANK1, SHANK2, SHANK3
apelin receptor binding: APELA, APLN
  Interacting selectively and non-covalently with an apelin receptor. (Gene Ontology, GO_0031704)
K6-linked polyubiquitin modification-dependent protein binding: MINDY2, UBXN1
oxytocin receptor activity: OXTR
  Combining with oxytocin to initiate a change in cell activity. (Gene Ontology, GO_0004990)
low-affinity sodium:dicarboxylate symporter activity: SLC13A2
  Catalysis of the transfer of a solute or solutes from one side of a membrane to the other according to the reaction: dicarboxylate(out) + Na+(out) = dicarboxylate(in) + Na+(in). In low-affinity transport the transporter is able to bind the solute only if it is present at very high concentrations. (Gene Ontology, GO_0015361)
intracellularly ATP-gated ion channel activity: CFTR
xylosylprotein 4-beta-galactosyltransferase activity: B4GALT7
  Catalysis of the reaction: UDP-galactose + O-beta-D-xylosylprotein = UDP + 4-beta-D-galactosyl-O-beta-D-xylosylprotein. (Gene Ontology, GO_0046525)
trimethylamine receptor activity: TAAR5
  Combining with the biogenic amine trimethylamine to initiate a change in cell activity. (Gene Ontology, GO_1990081)
alcohol sulfotransferase activity: SULT1C3, SULT2A1
  Catalysis of the reaction: 3'-phosphoadenosine 5'-phosphosulfate + an alcohol = adenosine 3',5'-bisphosphate + an alkyl sulfate. (Gene Ontology, GO_0004027)
heparosan-N-sulfate-glucuronate 5-epimerase activity: GLCE
  Catalysis of the reaction: heparosan-N-sulfate D-glucuronate = heparosan-N-sulfate L-iduronate. (Gene Ontology, GO_0047464)
proteoglycan sulfotransferase activity: CHST1, CHST6, GAL3ST3, GAL3ST4
  Catalysis of the reaction: 3'-phosphoadenosine 5'-phosphosulfate + proteoglycan = adenosine 3',5'-bisphosphate + proteoglycan sulfate. A proteoglycan is a glycoprotein whose carbohydrate units are glycosaminoglycans. (Gene Ontology, GO_0050698)
(3R)-hydroxyacyl-[acyl-carrier-protein] dehydratase activity: HTD2
autophagosome-membrane adaptor activity: BNIP3
5-methylcytosine dioxygenase activity: TET1, TET2, TET3
glycosylceramidase activity: GALC, GBA1, GBA2, GBA3, LCT
  Catalysis of the reaction: glycosyl-N-acylsphingosine + H2O = a sugar + N-acylsphingosine. (Gene Ontology, GO_0017042)
phospholipid:diacylglycerol acyltransferase activity: TMEM68
collagen V binding: ECM2, THBS1
  Interacting selectively and non-covalently with a type V collagen trimer. (Gene Ontology, GO_0070052)
oligopeptidase activity: PITRM1
  Catalysis of the hydrolysis of a peptide bond in an oligopeptide, i.e. a molecule containing a small number (2 to 20) of amino acid residues connected by peptide bonds. (Gene Ontology, GO_0070012)
